Organism: Drosophila melanogaster
Source: FlyEnrichr library GO Biological Process GeneRIF Predicted zscore
Set type: genes predicted for the term from their co-expression with genes already linked to it

Genes (102):
Acam ACC Acer Adh Aldh anchor Arr2 atk bb8 bdl betaTub85D capu CarT Cdlc2 Cds CG10298 CG14740 CG33791 chp CLIP-190 Clk comt Cow cry CSN1a
Culd CYLD Desat1 dsb Duba Erk7 eys Fbxl4 Galphaq HDAC6 Hsp60C Idgf4 inaD Iris Irk2 jar Kank kat-60L1 Klp59C Klp59D knon List lobo loqs Loxl2
Lpin lqf ltl Mhcl mil mlt Mob2 Mpc1 Mst77F mxt nec Nep4 ninaB ninaC ninaE norpA nSyb nwk Oda Pcyt2 Pdh per Pkn Pph13 Prosalpha6T
ProtB rdgB repo retinin Rhau RhoGEF3 Shal shi Sidpn Sik2 SPE spir Spn42Dd Srpk79D stmA stops Syn Syt1 t tau tim toc trp trpl tsl
unc-104 Usp8

Gene set: adaptive thermogenesis (GO:1990845)
